# MSANTD3 (Myb/SANT DNA binding domain containing 3)

Organism: Homo sapiens
Source: ChEA3, ARCHS4 co-expression library
Content: the 300 genes whose expression follows the factor's most closely across public RNA-seq samples

Co-expressed genes (300):
TAS2R14, CYCSP40, PTCRA, AQP10, GP9, RPL35AP12, DDX11L9, MMD, CXCR2P1, LIMS1, ELOVL7, TREML1, MAP3K7CL, CAVIN2, CABP5, TSPAN33, LY6G6F, RUFY1, RGS18, DDX11L10, TUBB1, NT5C3A, PTGS1, PRKAR2B, PTP4A2P2,
SH3BGRL2, DDX11L2, ZNF185, BEND2, TUBA8, SCGB1C2, NT5M, RGS10, NAT8B, RAB32, GP1BA, CFAP161, GP6, H2AC6, GP1BB, GNG11, CLEC1B, MFAP3L, GRAP2, ACRBP, PF4V1, ALOX12, PPBPP2, SMOX, BMP6,
RSU1, SCGB1C1, GGTA1P, MAX, CMTM5, ITGB3, ENKUR, RNF11, SPX, SMIM5, PPBP, VCL, TMEM158, DAPP1, MARCHF2, NCK2, PF4, SELP, MCUR1, PLA2G12A, CTDSPL, PIP4P2, OST4, GSTA6P, MLH3,
CTSA, SNN, ESAM, DDX11L1, PGRMC1, AGBL5, MIR1199, ANO6, ITGA2B, KIF28P, WHAMMP2, CCDC92, RPL23AP7, FRMD3, LEPROT, TMEM40, F13A1, LGALS12, PEAR1, PROSER2, ABLIM3, TRIM58, GSTO1, LGALSL, RGS6,
RRM2P3, DDX11L16, ARHGAP6, GFI1B, LAMTOR1, KIF2A, ITGB5, TPM4, ACTN1, MFSD2B, GMPR, SAV1, RAB27B, DAB2, SCFD2, CETP, PLAAT1, CDC14B, PSTPIP2, CCDC175, PDE5A, SPOCD1, SLC35D3, TRIM40, UBL4A,
SMIM3, ARHGAP18, XK, UXS1, TAX1BP3, SNAP23, PTPN18, OR2G2, RAB4A, ANXA5, E2F6P4, HEXIM2, TMEM140, FAXDC2, UBXN11, SLFN14, CDKN2D, TRAPPC3L, GLYATL1P1, MTPN, PDLIM1, SKAP2, NEXN, PLEKHA8P1, GP5,
LY6G6D, NCBP2L, ACVR1, H3C10, SUSD1, METTL21EP, SMPD4P1, LY6G6E, TMEM91, CDK2AP1, ENDOD1, EGF, PRR7, LSMEM1, CA2, PDZK1IP1, PTGIR, FERMT3, TNFSF4, GASK1A, ITGB1, CORO1C, SPHK1, MFSD1, LIMS3,
LRP12, BPIFB3, CMPK1, PTPN12, RHOBTB1, CPNE5, HACD4, ILK, ZNF367, GRB14, NCOA4, CD226, RAB31, ADORA2A, TLR5, MEIS3P2, PCGF5, RAB11A, MINDY1, SAMD14, CXCL8, PRUNE1, SLC24A3, WDR1, ASAP1,
GCOM1, TXN, PANX1, PLEKHO1, RBX1, DYTN, TAGLN2, DIMT1, GPR55, EMC3, ST3GAL3, KCTD20, GAS2L1, SERPINB2, CXCL3, MYZAP, VEGFC, TPST2, TMEM185A, GLA, AGPAT1, VSIG2, SRC, USP12, EFHC2,
DRAM1, TBXA2R, CARD19, CTNNAL1, GCLM, SPDYC, FTH1, SLC10A3, TMEM50A, GUCY1B1, EHD1, LTBP1, PCNP, CAPZA2, LSM1, THEM5, BICD2, EIF2AK1, OR2W3, ADAM9, CD63, KMO, RYBP, ZNF542P, F2R,
MYLK, KIFC3, MSC, FAM110A, SLC2A6, TAF10, VEPH1, CAPN2, IRAK2, ELK3, TGFB1I1, ZFAND1, WHAMMP3, PLAUR, SSX2IP, MEPCE, MTHFD2L, CCRL2, BET1, IGLV7-35, WRNIP1, TUBB6, MGLL, NPTN, PXT1,
FOSL1, TNFAIP6, RAB37, CYB5R3, TMOD3, RRAS, PDCD10, PCSK6, TNIP3, ZGLP1, VN1R110P, IGF2BP2, MYEOV, PALM2AKAP2, RHOC, TRBV7-5, VIM, GIPC3, ATP6V0E1, TXNRD1, DAP, OR6R1P, NDUFAF3, PARD3, SWI5
